Organism: Homo sapiens
Source: Harmonizome dataset PFOCR Pathway Figure Associations 2023
Set type: pathway

Genes (7):
CD36, HCK, JAK2, MAOA, STAT1, STAT3, TYR

Set: PMC3196116__F10
Proposed model shows the requirement of the IL-4RAlpha-Jak2-mediated signaling pathway for IL-13-induced M2 gene expression in human monocytes/macrophages (Pathway Figure Optical Character Recognition, )
Study: PMC3196116
Link: https://pfocr.wikipathways.org/figures/PMC3196116__F10.html
